microRNA set: phosphoacetylglucosamine mutase activity (GO:0004610)
Species: Mus musculus
Database: miEAA, GO Annotations indirect mature

microRNAs (10):
mmu-miR-1187 mmu-miR-1192 mmu-miR-1198-5p mmu-miR-194-5p mmu-miR-466a-5p mmu-miR-466e-5p mmu-miR-466p-5p mmu-miR-495-3p mmu-miR-511-3p mmu-miR-871-5p
